Gene set: negative regulation of peptide hormone secretion
Species: Homo sapiens
Database: Harmonizome dataset GO Biological Process Annotations 2025
Description: Any process that decreases the rate, frequency, or extent of the regulated release of a peptide hormone from secretory granules. (Gene Ontology, GO_0090278)
Link: http://amigo.geneontology.org/amigo/term/GO:0090278
Set type: biological process
Association: gene-biological process associations from curated gene annotations
Measurement: association by literature curation

Genes (20):
ADRA2A, ADRA2C, BMP8A, CCN3, CHGA, CRH, CRHBP, FAM3D, FFAR4, FOXO1, INHBB, IRS1, KCNB1, KCNJ11, MIDN, PRKN, PSMD9, REST, SFRP1, SIRT4
